microRNA set: PUS7L
Species: Homo sapiens
Database: miEAA, miRTarBase mature

microRNAs (2):
- hsa-miR-205-3p
- hsa-miR-539-5p
